Organism: Homo sapiens
Source: Harmonizome dataset CTD Gene-Chemical Interactions
Set type: chemical
Association: gene-chemical associations by manual literature curation
Measurement: association by literature curation

Genes (22):
- FGB (fibrinogen beta chain)
- PLAT (plasminogen activator, tissue type)
- F10 (coagulation factor X)
- F2 (coagulation factor II, thrombin)
- THBD (thrombomodulin)
- FN1 (fibronectin 1)
- FGA (fibrinogen alpha chain)
- PGR (progesterone receptor)
- F8 (coagulation factor VIII)
- F7 (coagulation factor VII)
- VWF (von Willebrand factor)
- SERPINE1 (serpin family E member 1)
- CYP1A2 (cytochrome P450 family 1 subfamily A member 2)
- SERPINC1 (serpin family C member 1)
- CRP (C-reactive protein)
- SHBG (sex hormone binding globulin)
- PROC (protein C, inactivator of coagulation factors Va and VIIIa)
- FGG (fibrinogen gamma chain)
- PLG (plasminogen)
- CP (ceruloplasmin)
- PROS1 (protein S)
- CYP3A4 (cytochrome P450 family 3 subfamily A member 4)

Gene set: Gestodene
Link: http://ctdbase.org/detail.go?type=chem&acc=C033273
